Organism: Homo sapiens
Source: Probes & Drugs

Targets (9):
- MAPT (microtubule associated protein tau): biochemical pActivity 4.8
- POLB (DNA polymerase beta): biochemical pActivity 4.05
- NFKB1 (nuclear factor kappa B subunit 1): biochemical pActivity 4.86
- NPC1 (NPC intracellular cholesterol transporter 1): biochemical pActivity 5.25
- NFKB2 (nuclear factor kappa B subunit 2): biochemical pActivity 4.86
- RELA (RELA proto-oncogene, NF-kB subunit): biochemical pActivity 4.86
- SMN1 (survival of motor neuron 1, telomeric): biochemical pActivity 4.95
- RAB9A (RAB9A, member RAS oncogene family): biochemical pActivity 5.65
- ALDH1A1 (aldehyde dehydrogenase 1 family member A1): biochemical pActivity 4.4

Compound: WAY-637921
